Transcription factor: BRPF1 (bromodomain and PHD finger containing 1)
Species: Homo sapiens
Database: TFLink, small- and large-scale evidence

Targets (2):
MEAF6 ING5
